Organism: Homo sapiens
Source: Enrichr library Rummagene transcription factors
Set type: gene sets mined from supplementary tables of open-access papers
Resource: https://rummagene.com/

Genes (1930):
AADAT, AAGAB, AAK1, AANAT, ABCB1, ABCB11, ABCB4, ABCB7, ABCC2, ABCC3, ABCC8, ABHD11, ACAT1, ACBD4, ACE, ACHE, ACO1, ACTL6A, ACTL6B, ACTR1A, ACTR3, ADA, ADAM10, ADAMTS1, ADAMTS12,
ADAMTS14, ADAMTS2, ADAMTS6, ADAP1, ADARB1, ADCK5, ADCYAP1, ADD1, ADGRB3, ADGRL3, ADH1A, ADH1B, ADH1C, ADI1, ADIPOQ, ADK, ADM, ADNP, ADORA1, ADORA2A, ADPGK, ADPRH, ADRA1A, ADRA1B, ADRA1D,
ADRA2A, ADRA2B, ADRA2C, ADRB1, ADRB2, AFF2, AFF4, AFP, AGA, AGAP1, AGFG1, AGRN, AGT, AHCY, AHDC1, AHR, AHRR, AIF1, AIFM1, AIMP1, AIP, AK5, AKR1A1, AKT1, ALAD,
ALAS1, ALAS2, ALB, ALDH2, ALDH7A1, ALDH9A1, ALG1, ALG1L2, ALKBH4, ALMS1, ALPG, ALPI, ALPK2, ALPP, ALS2CL, AMBRA1, AMD1, AMT, ANGPTL8, ANK3, ANKK1, ANKMY1, ANKRD52, ANKS1A, ANO6,
APAF1, APBB2, APOA1, APOB, APOE, APOH, APOL1, APOL2, APP, AQP1, AQP4, ARAP1, ARAP3, ARB2A, ARCN1, ARFGAP1, ARFRP1, ARHGAP10, ARHGEF10L, ARHGEF5, ARHGEF9, ARIH2, ARMC12, ARNT2, ARRB2,
ARX, AS3MT, ASCC3, ASCL1, ASH1L, ASL, ASMT, ASPA, ASS1, ASXL1, ASXL3, ATAD1, ATAD3A, ATAD3B, ATAD3C, ATF4, ATF6, ATG101, ATG13, ATG14, ATG7, ATG9B, ATN1, ATP10A, ATP12A,
ATP13A2, ATP2B2, ATP4A, ATP5F1B, ATP7B, ATP8B1, ATXN1, ATXN10, ATXN2, ATXN3, ATXN7, AUTS2, AVP, AVPR1A, AVPR1B, B2M, B3GALNT2, B3GAT1, B3GAT3, BACE1, BAIAP2, BAK1, BANK1, BAP1, BARX1,
BAX, BAZ1B, BAZ2A, BAZ2B, BCHE, BCL11B, BCL2A1, BCL7B, BCORL1, BDNF, BECN1, BEGAIN, BICD2, BICRAL, BLTP3A, BMAL1, BMP2, BMP6, BNC1, BPTF, BRAF, BRAT1, BRCA1, BRCA2, BRDT,
BRINP3, BRPF3, BRSK2, BRWD1, BSCL2, BSND, BSPH1, BTBD9, BTC, BTK, BUD23, BYSL, C1QA, C1QB, C1QC, C1S, C2CD2, C2CD3, C3, C4A, C4B, C4B_2, C8B, CA1, CA10,
CACNA1A, CACNA1B, CACNA1C, CACNA1D, CACNA2D3, CACNG2, CADPS2, CALB1, CALCA, CALHM1, CALY, CAMK2A, CAMK2B, CAMK2G, CARS1, CARTPT, CASK, CASP1, CASP3, CASP6, CASP8, CASP9, CASR, CAT, CAV1,
CBARP, CC2D1A, CCDC106, CCDC12, CCDC148, CCDC160, CCDC167, CCDC47, CCDC68, CCK, CCKAR, CCL2, CCL5, CCND1, CCR6, CCSER1, CCT7, CD14, CD274, CD276, CD302, CD34, CD4, CD40LG, CD59,
CDH13, CDH15, CDH2, CDH23, CDK20, CDK5RAP1, CDK5RAP3, CDKL5, CDKN1C, CDKN2A, CDON, CEACAM1, CEACAM5, CEACAM6, CEACAM7, CELA3A, CELA3B, CEP152, CEP57, CERT1, CES1, CES1P1, CFH, CFHR1, CFHR2,
CFI, CFTR, CH25H, CHAF1B, CHAMP1, CHAT, CHCHD3, CHD4, CHD8, CHEK2, CHERP, CHGA, CHI3L1, CHKB, CHMP2B, CHMP7, CHRFAM7A, CHRM1, CHRNA4, CHRNA7, CIC, CISD2, CITED2, CLCNKA, CLCNKB,
CLDN11, CLDN16, CLDN3, CLDN4, CLIP1, CLIP2, CLK3, CLPB, CLSTN3, CLTC, CLU, CNIH2, CNKSR2, CNNM2, CNOT1, CNR1, CNTF, CNTFR, CNTN5, CNTNAP2, COA8, COG2, COG5, COL13A1, COL3A1,
COLQ, COMT, COPS7A, COPZ2, COQ2, CORIN, CORO1A, COX19, CPE, CPLX2, CPOX, CPPED1, CPQ, CPS1, CPT1B, CR2, CRADD, CRBN, CREB1, CREBBP, CRH, CRHR1, CRHR2, CRP, CRPPA,
CRY1, CRY2, CSF1R, CSF3R, CSMD2, CSMD3, CSN1S1, CSN2, CSNK1D, CSNK1E, CSNK2B, CST3, CTCF, CTDSP2, CTNNB1, CTNND1, CTNND2, CTPS1, CTSD, CTSH, CTSL, CTSV, CTSZ, CUL9, CUX1,
CXCL10, CXCL13, CXXC4, CYB561, CYB561D2, CYCS, CYLC1, CYLD, CYP17A1, CYP19A1, CYP1A1, CYP1A2, CYP1B1, CYP27B1, CYP2A13, CYP2A6, CYP2A7, CYP2B6, CYP2C18, CYP2C19, CYP2C9, CYP2D6, CYP2D7, CYP2E1, CYP2W1,
CYP51A1, DAB1, DACT1, DAG1, DAGLA, DAP, DAXX, DAZAP2, DBH, DCAKD, DCC, DCDC2, DCLK1, DCPS, DCTN1, DCTN2, DDC, DDIT3, DDR1, DDX6, DEAF1, DEF6, DELE1, DFFB, DGKI,
DHCR7, DHX30, DHX58, DIAPH3, DIO2, DIS3L, DISP1, DKK1, DLG2, DLG4, DLGAP1, DLK1, DLL1, DMAC1, DMPK, DMRT3, DMXL2, DNA2, DNAH11, DNAH8, DNAJB1, DNAJB2, DNAJC1, DNAJC13, DNAJC30,
DNAJC6, DNMT1, DNMT3B, DOCK3, DOCK8, DOK7, DPH1, DPPA2, DPYS, DRD1, DRD2, DRD3, DRD4, DRD5, DUOX2, DUOXA2, DUS3L, DUSP29, DYNC1H1, DYNLL1, DYRK1A, EBF3, EDC3, EDN1, EDNRA,
EDNRB, EEF1A2, EEF1AKMT3, EFCAB3, EFNA5, EFTUD2, EHD3, EHMT1, EIF2AK2, EIF2AK3, EIF2S1, EIF4E3, EIF4G1, EIF4H, EIF6, EIPR1, ELAVL2, ELFN1, ELN, ELOVL4, EMG1, EML1, ENO2, ENPP2, ENPP6,
EP300, EPAS1, EPB41L1, EPG5, EPM2A, EPO, ERBB2, ERCC4, ERCC6, ERCC8, ERI3, ERN1, ERP29, ESR1, ESR2, ETAA1, EXOC6B, EZR, F2, F2RL1, F3, FAAH, FADS1, FADS2, FAM222B,
FAM50B, FANCA, FANCE, FANCL, FARS2, FBN1, FBP1, FBXL17, FBXL3, FBXO15, FBXO31, FBXO33, FBXO41, FBXO7, FBXW11, FDFT1, FECH, FEN1, FES, FGD1, FGF12, FGF2, FGF8, FGFR1, FGFR2,
FGFR3, FHIP1B, FHIT, FIBCD1, FIZ1, FKBP10, FKBP5, FKBP6, FKRP, FKTN, FLCN, FLII, FLNC, FLT1, FLVCR1, FLVCR2, FMN2, FMNL1, FMR1, FOLH1, FOLH1B, FOS, FOXC2, FOXE1, FOXF1,
FOXG1, FOXH1, FOXO3, FOXP1, FOXP2, FPGT-TNNI3K, FREM3, FRRS1L, FRS3, FTH1, FTL, FTMT, FURIN, FXR1, FXYD2, FYN, FZD9, GABBR2, GABRA1, GABRA2, GABRA3, GABRA4, GABRA5, GABRA6, GABRB2,
GABRB3, GABRD, GABRG2, GABRR3, GAD1, GAL, GALE, GALNT17, GALNT2, GALT, GAPDH, GARIN4, GAS1, GASK1A, GAST, GATAD2B, GBA1, GC, GCG, GCH1, GCK, GDF3, GDI1, GDNF, GFAP,
GFM1, GFOD1, GHRL, GIGYF2, GIN1, GIPR, GIT1, GJB1, GLI2, GLIS3, GLO1, GLP1R, GLRA1, GLRB, GLUD1, GLUD2, GMEB2, GMPPB, GNAI2, GNAI3, GNAL, GNAO1, GNAT1, GNB3, GNB5,
GNE, GNPTAB, GNRH1, GNS, GPATCH8, GPBAR1, GPC3, GPER1, GPHN, GPR101, GPR139, GPR146, GPR162, GPR22, GPR50, GPRC5B, GPT, GRIA1, GRIA2, GRIA3, GRIK1, GRIK2, GRIK4, GRIN1, GRIN2A,
GRIN2B, GRIN2D, GRM1, GRM4, GRM5, GRM7, GRM8, GRN, GSK3B, GSN, GSR, GSS, GTF2I, GTF2IRD1, GTF2IRD2, GTF2IRD2B, GUCA1B, H2AC18, H2AC19, HAAO, HACE1, HAMP, HAP1, HAPLN1, HAPSTR1,
HAVCR1, HBA1, HBA2, HBP1, HCRT, HCRTR1, HCRTR2, HDAC1, HDAC2, HDAC3, HDAC4, HDAC8, HDAC9, HDC, HEMK1, HERC2, HESX1, HEXIM1, HEXIM2, HGSNAT, HIBCH, HIF1A, HIGD1A, HIP1, HIVEP1,
HIVEP2, HLA-DQA1, HLA-DQA2, HLA-DQB1, HLA-DQB2, HLA-DRB1, HLA-DRB3, HLA-DRB4, HLA-DRB5, HMBS, HMGA2, HMGCL, HMGCR, HMOX1, HNF1A, HNMT, HNRNPK, HOXB1, HOXB2, HOXB3, HOXB5, HOXB9, HP, HPR, HPX,
HRAS, HRH1, HRH2, HRH3, HS6ST1, HS6ST3, HSD3B7, HSP90B1, HSP90B2P, HSPA1A, HSPA4, HSPA5, HSPA8, HSPB1, HSPD1, HTR1A, HTR1B, HTR1D, HTR1F, HTR2A, HTR2C, HTR3A, HTR3B, HTR4, HTR5A,
HTR6, HTRA2, HTT, HYAL2, HYAL3, IAPP, ICA1, ICAM1, IDS, IDUA, IFNA1, IFNA10, IFNA13, IFNA14, IFNA16, IFNA17, IFNA2, IFNA21, IFNA4, IFNA5, IFNA6, IFNA7, IFNA8, IFNB1, IFNG,
IFNGR1, IFRD2, IFT54, IFT57, IGF1, IGF2, IGF2BP1, IGF2R, IGFBP3, IGLON5, IHO1, IL10, IL10RA, IL12A, IL12B, IL12RB1, IL13, IL16, IL17A, IL17RA, IL18, IL1A, IL1B, IL1R1, IL1RAPL2,
IL2, IL23R, IL31, IL6, IL9, IMMP2L, INHBE, INKA1, INS, INSL6, INSM1, INSM2, INSYN1, INTS6L, IP6K3, IQCJ-SCHIP1, IQCM, IQSEC1, IQSEC2, IREB2, IRF3, IRF5, IRF7, IRF8, ISL1,
ITGA1, ITPR1, ITPR3, IYD, JAK2, JPH3, KALRN, KAT2B, KAT5, KAT6A, KCNA1, KCNA4, KCNA5, KCNIP1, KCNJ1, KCNJ10, KCNJ11, KCNJ16, KCNJ6, KCNMB2, KCNQ5, KCTD10, KDM4B, KDM5B, KDR,
KHDRBS1, KIAA0319, KIF11, KIF15, KIF1A, KIF2A, KIF5B, KIRREL3, KLF7, KLHDC8B, KLHL3, KLK1, KLK11, KMO, KMT2A, KMT2E, KMT5A, KNG1, KRIT1, KSR2, KTN1, L3MBTL4, LAMA3, LAMB2, LAMP1,
LARGE1, LARP7, LARS2, LAT2, LBHD1, LDLR, LECT2, LEMD2, LEO1, LEP, LEPR, LHFPL6, LHX3, LHX4, LIAS, LIMK1, LIMK2, LIN28B, LIN7A, LINC02210-CRHR1, LINS1, LIPF, LMAN2L, LMLN, LMO4,
LMX1B, LRMDA, LRP1, LRP2, LRPPRC, LRRC32, LRRC41, LRRK2, LRRTM4, LRWD1, LSAMP, LTA, LTBP3, LTBR, LTC4S, LY75, LY75-CD302, MACIR, MAD1L1, MAFA, MAGED2, MAGEL2, MAML1, MAN1A2, MAN1B1,
MAN2A2, MAOA, MAOB, MAP1B, MAP2, MAP2K1, MAP2K5, MAP3K5, MAPK10, MAPK3, MAPK8, MAPKAPK3, MAPRE3, MAPT, MARCHF7, MARS1, MAX, MB, MBD5, MBOAT7, MBP, MBTPS1, MBTPS2, MC4R, MCF2L,
MCM9, MDGA1, MDGA2, MDH1, MDH2, MECP2, MED12L, MED13, MED19, MED20, MED23, MED25, MED27, MEF2A, MEF2C, MEIS1, MEIS2, MEN1, METTL16, METTL23, METTL27, MFN2, MFSD1, MFSD6, MFSD8,
MGRN1, MICA, MICB, MKRN3, MLF1, MLF2, MLLT10, MLX, MLXIPL, MMAB, MMEL1, MMP2, MMP7, MMP9, MMRN1, MNDA, MNT, MNX1, MOCOS, MOG, MON1A, MON1B, MRM2, MSMB, MSRA,
MST1R, MT-CO1, MT-ND5, MT-ND6, MTA3, MTHFR, MTMR7, MTNR1A, MTNR1B, MTOR, MTRR, MTUS2, MUC21, MUSK, MVK, MX1, MX2, MXD1, MXD4, MYD88, MYH9, MYL3, MYO1C, MYO1H, MYO9A,
MYOD1, MYT1L, NAA10, NAA80, NAALADL2, NAB2, NACC1, NADK, NADK2, NAGLU, NAGS, NALCN, NAT8, NAT8B, NAV1, NAV2, NBEAL2, NCAM1, NCAPD2, NCKAP5, NDFIP1, NDN, NDP, NDST1, NDUFS3,
NDUFS4, NEDD4L, NEFH, NEGR1, NEMP1, NES, NEU1, NEUROD1, NEUROD2, NEUROD6, NF1, NF2, NFE2L2, NFIB, NFIL3, NFIX, NGF, NGFR, NGLY1, NHLRC1, NICN1, NIF3L1, NIPBL, NKAIN2, NKX2-1,
NKX2-5, NLGN1, NLGN3, NLGN4X, NLGN4Y, NMT1, NOBOX, NODAL, NOL4, NOL4L, NONO, NOP2, NOS1, NOS2, NOS3, NOTCH1, NPAS2, NPAS3, NPDC1, NPPB, NPS, NPSR1, NPY, NR1D1, NR1H4,
NR1I2, NR1I3, NR3C1, NR3C2, NR4A2, NRARP, NRXN1, NSD1, NSDHL, NSUN2, NSUN3, NSUN5, NSUN5P2, NSUN6, NSUN7, NT5C1B, NT5C1B-RDH14, NT5C2, NT5E, NTAN1, NTF3, NTF4, NTNG1, NTNG2, NTRK1,
NTRK2, NTRK3, NTS, NUP88, NXPH1, OAZ3, OCA2, ODC1, OGG1, OLFM4, OMP, OPN4, OPRK1, OPRM1, OR5V1, OR9Q1, ORAI2, OTX2, OXT, P2RX7, P2RY2, P2RY6, P3H3, P4HTM, PACRG,
PAFAH1B1, PAM, PAN2, PARK7, PARN, PARP1, PATJ, PAX4, PAX6, PAX8, PBRM1, PCDH1, PCDH15, PCDH9, PCDHA3, PCDHB11, PCDHB12, PCDHB13, PCDHB3, PCDHB4, PCDHB5, PCDHB8, PCDHGA2, PCDHGA4, PCDHGA9,
PCDHGB4, PCDHGB6, PCDHGB8P, PCDHGC4, PCDHGC5, PCGF2, PCMTD2, PCSK2, PDE10A, PDE2A, PDE4B, PDE6B, PDGFB, PDLIM1, PDRG1, PDSS2, PDX1, PDXDC1, PDXDC2P, PDYN, PER1, PER2, PER3, PFN1, PGAP1,
PGAP3, PGC, PHB2, PHF14, PHF2, PHKA2, PHKG2, PHOX2B, PIANP, PICK1, PIGC, PIGK, PIGP, PIGQ, PIGT, PIK3C2A, PIK3C3, PIK3CA, PIK3CG, PIK3R4, PINK1, PLA2R1, PLAT, PLCB4, PLCD3,
PLCH1, PLCL1, PLCXD3, PLEK, PLLP, PLPP6, PLXNA2, PML, PMM2, PNKP, PNLIP, PNMT, PNPO, PODXL, POGZ, POLG, POLI, POLR2A, POLR2J, POLR2J2, POLR2J3, POM121, POM121B, POM121C, POMC,
POMGNT2, POMT1, POMT2, PON1, POPDC1, POU1F1, POU2AF1, POU3F3, PPA2, PPARD, PPARG, PPARGC1A, PPIA, PPIF, PPIG, PPIP5K2, PPM1H, PPOX, PPP1R10, PPP1R15A, PPP1R1B, PPP3CA, PPT1, PRDM15, PRDX6,
PRICKLE4, PRIM1, PRIMA1, PRKAR2A, PRKDC, PRKG1, PRKN, PRKRIP1, PRL, PRMT7, PRND, PRNP, PRODH, PROKR2, PROP1, PROSER1, PRP4K, PRPF6, PRPF8, PRPH, PRPS1, PRR15L, PRRT1, PRSS12, PRSS55,
PRTG, PSD4, PSEN1, PSEN2, PSG1, PSG3, PSG4, PSG6, PSG7, PSG8, PSG9, PSIP1, PSMC3, PSMD12, PSMD9, PTCH1, PTGDR, PTGDS, PTGS1, PTH, PTH1R, PTMS, PTPN4, PTPN6, PTPRD,
PTPRF, PTPRN, PTPRN2, PTPRS, PTS, PUF60, PUM3, PURG, PVALB, PYGL, PYHIN1, QARS1, QRICH1, QSOX2, R3HDM2, RAB11A, RAB11FIP5, RAB1B, RAB1C, RAB3A, RAB5A, RAB6A, RAB6C, RAB6D, RAB7A,
RAD21, RAD54L, RAI1, RANBP3, RAP1GAP2, RAPSN, RARB, RARRES1, RASA2, RASD2, RASGEF1B, RASGEF1C, RASGRF2, RASGRP1, RB1, RB1CC1, RBFOX1, RBFOX3, RBM14, RBM14-RBM4, RBM4B, RBM5, RBM6, RC3H2, RCC1L,
RCOR1, RELL2, RELT, REM1, REN, RERE, REST, RET, RETN, RFC2, RFX3, RGS16, RGS19, RHCE, RHCG, RHD, RHOU, RIC1, RIGI, RIPK4, RLIM, RNF122, RNF130, RORB, RPA1,
RPL10A, RPL4, RPS13, RPS15, RPS27A, RPS6KA3, RPSA, RPSA2, RREB1, RRN3, RRN3P2, RSKR, RSRC1, RTEL1, RTL1, RTTN, RUNX1, RUNX1T1, RUNX2, S100B, SAFB, SALL1, SAMD5, SARDH, SARS1,
SATB2, SCAMP5, SCAPER, SCFD2, SCGN, SCN1A, SCN1B, SCN2A, SCN8A, SCRN2, SCT, SDHB, SDK1, SEC11C, SEM1, SEMA3F, SEPSECS, SEPTIN9, SERPINA1, SERPINA3, SERPINC1, SERPINE1, SET, SETD1A, SETD5,
SETDB1, SETSIP, SFTA2, SGO2, SGSH, SGSM2, SH3BP2, SH3GL1, SH3GL3, SHANK3, SHBG, SHH, SHROOM4, SIAE, SIGLEC14, SIGLEC5, SIK1, SIM1, SIN3A, SIRT1, SIX3, SKAP1, SKI, SKIDA1, SKOR1,
SLC11A1, SLC11A2, SLC12A1, SLC12A2, SLC12A3, SLC13A3, SLC15A2, SLC17A5, SLC18A2, SLC18A3, SLC1A2, SLC1A3, SLC22A5, SLC22A6, SLC25A1, SLC25A12, SLC25A13, SLC25A15, SLC25A2, SLC25A20, SLC25A22, SLC25A37, SLC25A39, SLC26A4, SLC28A1,
SLC28A2, SLC29A1, SLC29A2, SLC29A3, SLC29A4, SLC2A1, SLC2A13, SLC2A14, SLC2A2, SLC2A3, SLC33A1, SLC34A1, SLC35B4, SLC35C1, SLC36A1, SLC39A8, SLC45A1, SLC4A2, SLC5A5, SLC5A7, SLC6A1, SLC6A2, SLC6A3, SLC6A4, SLC6A5,
SLC9A6, SLC9A9, SLCO1A2, SLCO1B1, SLCO1B3, SLCO1B7, SLITRK1, SLPI, SMAD5, SMARCA5, SMARCB1, SMARCC2, SMARCE1, SMC1A, SMC3, SMCP, SMG6, SMIM32, SMO, SMYD4, SNAP25, SNAPC5, SNCA, SNCAIP, SNRNP48,
SNRPN, SNURF, SNX29, SNX29P2, SOD1, SOD2, SORL1, SOX2, SOX3, SP1, SP2, SPART, SPDYE4, SPG11, SPI1, SPIB, SPINK1, SPOP, SPP2, SPR, SPRED1, SPRN, SPSB2, SPTA1, SQSTM1,
SRM, SRPX2, SRR, SSR1, SST, SSTR2, SSTR5, ST3GAL3, ST3GAL5, STAG2, STAG3, STAT1, STAT2, STAT6, STAU1, STIP1, STK24, STK39, STMN2, STOML1, STOX1, STRIT1, STUB1, STX1A, STXBP1,
SUFU, SULT1A1, SULT1A2, SULT1A3, SULT1A4, SVBP, SYN3, SYNDIG1L, SYNGAP1, SYNJ1, SYP, SYT1, SYT14, SYT2, TAC1, TACR1, TACR3, TAF1, TAF11, TAF1L, TAF4, TAF8, TANC2, TAOK1, TAPBP,
TARDBP, TAS2R38, TBC1D24, TBC1D9, TBK1, TBL2, TBP, TBPL1, TBR1, TCEA2, TCERG1, TCERG1L, TCF12, TCF4, TCHH, TDO2, TDP2, TEAD3, TECR, TELO2, TENM2, TENT4B, TERF1, TERT, TET2,
TEX29, TF, TFAM, TFAP2B, TFRC, TG, TGFB2, TGFBI, TGIF1, TGM2, TH, THAP1, THBD, THRA, THRB, TICAM1, TIMELESS, TIPIN, TLN2, TLR1, TLR2, TLR3, TLR4, TLR5, TLR6,
TLR7, TLR9, TM9SF4, TMC5, TMEM106B, TMEM132E, TMEM161B, TMEM219, TMEM270, TMEM47, TMEM64, TMEM86B, TMUB2, TMX3, TNF, TNFAIP3, TNFRSF10A, TNFRSF10B, TNFRSF10C, TNFRSF10D, TNFRSF1A, TNFSF15, TNFSF4, TNIK, TNNI3K,
TNPO3, TOMM6, TOX3, TP53, TP73, TPH1, TPH2, TPI1, TPO, TPPP3, TPTEP2-CSNK1E, TRAF3, TRAF7, TRAIP, TRAPPC4, TRAPPC6B, TRAPPC9, TREM2, TRH, TRHR, TRIB2, TRIB3, TRIM50, TRIM8, TRIO,
TRMT1, TRPC3, TRPC7, TRPM3, TRPM6, TRPS1, TRPV4, TSC1, TSC2, TSC22D3, TSEN15, TSEN2, TSEN34, TSEN54, TSHB, TSHR, TSPO, TSPYL1, TSPYL6, TSR1, TTC36, TTF2, TTI2, TTN, TTR,
TUBB2B, TUBB3, TUG1, TUNAR, TUSC1, TUSC2, TUSC3, TUT1, TWIST1, TWNK, TXN, TXNDC9, TXNRD2, UBA7, UBE2Z, UBE3A, UBE3B, UBR2, UBR5, UBTF, UCHL1, UCKL1, UCN, UCP1, UCP2,
UGT1A1, UHRF1, ULK1, UNC5D, UNC80, UNC93B1, UQCC5, UROD, UROS, USP4, USP49, USP7, USP8, VAC14, VAMP1, VAMP2, VARS2, VCAM1, VCP, VDAC1, VDR, VEGFA, VIP, VMAC, VPS13A,
VPS13B, VPS13C, VPS35, VPS37D, VPS51, VPS8, VRK2, VWC2, VWC2L, WAC, WARS1, WASHC4, WBP1, WDFY3, WDR17, WDR25, WDR27, WDR4, WDR45, WDR6, WDR73, WDR81, WDR83, WDR90, WDSUB1,
WFS1, WIPI1, WNK1, WNK2, WNK3, WNK4, XBP1, XK, YBX3, YJU2, YPEL4, YTHDF1, YWHAB, YWHAG, YWHAH, YWHAQ, YWHAZ, ZBTB38, ZBTB9, ZC3H14, ZC4H2, ZDHHC13, ZDHHC17, ZDHHC21, ZEB2,
ZFAND3, ZFP3, ZGPAT, ZIC2, ZMIZ1, ZMYND11, ZMYND8, ZNF267, ZNF365, ZNF384, ZNF395, ZNF524, ZNF580, ZNF585A, ZNF585B, ZNF628, ZNF76, ZNF784, ZNF804A, ZNF836, ZNF841, ZNF865, ZNG1A, ZNG1B, ZNG1C,
ZNG1E, ZNG1F, ZNRF4, ZPBP, ZWILCH

Gene list: PMC9387164-Table 2.XLSX-Sheet1-CLOCK CLOCK
Study: PMC9387164
